MP_ABNORMAL_OLIGODENDROCYTE_PHYSIOLOGY
Mus musculus, MSigDB 2026.2.Mm, Mammalian Phenotype Ontology

any functional anomaly of the neuroglia of the central nervous system that form the insulating myelin sheath of axons in the CNS

Exact source: MP:0008917

Members (18):
- Man2c1 (mannosidase, alpha, class 2C, member 1)
- Hepacam (hepatocyte cell adhesion molecule)
- Zfp488 (zinc finger protein 488)
- Htt (huntingtin)
- Tubb4a (tubulin, beta 4A class IVA)
- Nfasc (neurofascin)
- Kif14 (kinesin family member 14)
- Sox10 (SRY (sex determining region Y)-box 10)
- Foxg1 (forkhead box G1)
- Tenm4 (teneurin transmembrane protein 4)
- S1pr5 (sphingosine-1-phosphate receptor 5)
- Pycr2 (pyrroline-5-carboxylate reductase family, member 2)
- Gfap (glial fibrillary acidic protein)
- Mlc1 (megalencephalic leukoencephalopathy with subcortical cysts 1 homolog (human))
- Cntf (ciliary neurotrophic factor)
- Clcn2 (chloride channel, voltage-sensitive 2)
- Tnfrsf21 (tumor necrosis factor receptor superfamily, member 21)
- Gjc2 (gap junction protein, gamma 2)
